Organism: Homo sapiens
Source: DISEASES (Jensen lab), knowledge channel; confidence from 1 to 5

Genes annotated directly (1):
- PAX6 (paired box 6): confidence 5, MedlinePlus

Term: ICD10:H219
